Disease: Lafora disease 1
Species: Homo sapiens
Database: Rat Genome Database disease ontology annotations
Description: A Lafora disease that has material basis in homozygous or compound heterozygous mutation in the EPM2A gene on chromosome 6q24.
Identifier: DOID:0070660
Synonyms: EPM2A; EPM2A-related condition; MELF1; myoclonic epilepsy of Lafora 1; progressive myoclonic epilepsy 2A
Parent terms: is a Lafora disease
Evidence codes: IAGP association of genotype and phenotype

Genes annotated directly (2):
- NHLRC1 (NHL repeat containing E3 ubiquitin protein ligase 1): IAGP from ClinVar; IAGP from ClinVar PMID:12958597; IAGP from ClinVar PMID:16021330; 4 more
- EPM2A (EPM2A glucan phosphatase, laforin): IAGP from OMIM; IAGP from ClinVar PMID:10932264; IAGP from ClinVar PMID:11175283; 5 more
